Set: TRPM7/8 in Pancreatic Adenocarcinoma
Species: Homo sapiens
Database: Enrichr library Elsevier Pathway Collection
Set type: genes taking part in a curated pathway
Resource: http://www.transgene.ru/disease-pathways/

Genes (21):
CREB1, CXCL8, FOS, IL1B, IL6, ITPR1, JAK1, JAK2, JUN, MAP2K1, MAP2K2, MAPK1, MAPK3, MYC, PRKD1, RAF1, SOCS3, STAT3, TNF, TRPM7, TRPM8
